microRNA set: RP11-1070N10.5
Species: Homo sapiens
Database: miEAA, NPInter mature

microRNAs (1):
- hsa-miR-106a-3p
